Organism: Homo sapiens
Source: ChEA3 tissue library, urinary
Content: genes co-expressed with the factor in samples of this tissue

Co-expressed genes (300):
ZNF382 MORN3 ZNF383 ZNF70 ZBTB8B CRX ZBTB8A ZBTB25 TSLIG3C BEND2 P2RX5-TAX1BP3 IZUMO2 OPRD1 AC105339.1 FRRS1L CA6 RP11-286N22.8 ZNF793 FAM227A MTPAP EFCAB11 CTRC ADGRD2 MTO1 ZNF674
FAM221A TLCD2 CHST12 GFI1B FCAR BCAS4 PSPN TAF8 C5AR2 ZNF891 DNAJC5B CA5A RAD51D ZNF483 ZNF8 LINC02210 DFFB ZNF766 C17orf75 AL354828.1 DNAAF1 AMD1P4 STMND1 RP11-444E17.6 NKAP
PRR27 GABPB2 LRRD1 IZUMO1 ZNF557 RPS6KA5 AP006285.1 AP006285.2 AGO3 HAMP MTND2P12 AC111200.2 HINFP TCEANC2 STKLD1 SLC19A4P NLRP12 C1orf167 ASB18 RPS6P20 SPATA21 ZNF713 WDR31 IRGQ DAND5
RP11-77H9.1 ZNF556 TCEANC SCAND2P GOSR1 RP11-586D19.1 GMEB1 ZNF716 PMCHL1 ZNF431 PTGES3L TRAPPC2 ZNF169 ZNF283 ZNF568 RP11-570L14.1 RP11-270M14.1 FLJ42102 DRAXIN DUSP28 DZANK1 GTF2IP11 TRIM73 RP5-859M6.1 IDO2
CTD-2521M24.4 GPR12 RPP14 DNAL1 MPIG6B TSPAN10 ART3 HMGB1P8 CASP16P ZNF445 SPATA31C1 FCRL2 A1BG FAAP24 SLC36A3 RSPH10B2 CEACAM8 FBXO48 RP11-1016B18.1 ATP6V0A2 RP11-229P13.2 CCDC38 TERB1 ZNF765 PAAF1
TRPC5 SCAI AP4S1 SPRYD4 ZNF843 METTL2B MTND4P30 AP1M1 PRAM1 ZNF90P3 COX6B2 SLC60A2 AL360294.1 OPA3 HOATZ SLC5A5 SAG NOL9 TMEM192 IL40 MTND1P10 ZNF620 ZNF714 PDE12 EIF3EP2
SPN TMEM266 CCL16 TYW5 LRIG2 MAPKAPK5 MDS2 BRDT MPLKIP ST3GAL2 TMEM239 ZNF273 PLA2G2C NRDE2 AC074019.2 SLC35E3 DMBT1L1 GPN2 GPR82 CFAP97D1 SVOP PRR23C CTD-3006G17.2 UQCRHL OR7D2
TBC1D27P AC016712.1 RBM28 ABCB9 YWHAQP5 DRC8 RP11-44F14.1 ZDHHC24 RP11-266I3.1 AACS KCNJ14 IARS2P1 IL12RB1 PCBD2 TRIM72 ABHD1 ZNF230 PRXL2C FBXL18 SPP2 NT5DC3 VENTXP4 CSF2RA DAPK2 CEP43
YIPF4 SSTR2 MRPS17P1 CLVS1 RILPL1 ZNF639 COG8 RP11-820K3.3 RP3-499B10.3 MPV17L HEMK1 TRUB2 RBM22P2 RP11-333E13.4 THAP6 LAT2 DNAJC24 XPNPEP3 DNAAF6 CTD-2026D20.3 UBXN2A GRM6 RP13-130D24.1 AP5S1 KLHL33
PDILT LETM2 TNFRSF9 GEMIN6 TMEM67 PDCD6IPP2 AKR1D1 PCDHA9 CCDC27 CIMIP5 RP5-961K14.2 NSRP1 KIR3DX1 C3orf62 CNBD2 CDHR4 RP11-483G21.3 ZNF850 PSMG4 RP11-648O15.1 METTL21A C2orf81 CIBAR1P2 PANO1 ZNF99
ZNF599 FBXL20 ORC6 SLC13A5 ANKLE2 AC156455.2 ZBTB3 DHODH CIROZ SLC25A16 ZNF549 ZNF774 PIGL MS4A10 ORAI2 PSMD9 TBXA2R SAR1B EXOSC6 CTD-3105H18.14 GATD1 ZNF234 RP11-809N15.3 ISLR2 ARHGAP42P5
ZIM3 CYB561A3 RP11-1348G14.1 PCDHA10 COX18 FAM177A1 RASGRP3 ARHGAP42P4 AC010287.1 USHBP1 CABP4 LRRC36 TMEM68 SLC24A4 AC009967.3 KCNA7 SWSAP1 TLCD3B SMG1P7 HMGB1P39 NPAP1P3 CEP76 LA16C-431H6.6 RP11-266L9.1 TRMT10B

Transcription factor: ZNF829 (zinc finger protein 829)
